Organism: Mus musculus
Source: miEAA, GO Annotations indirect mature

microRNAs (5):
mmu-miR-124-3p, mmu-miR-34b-5p, mmu-miR-539-5p, mmu-miR-541-5p, mmu-miR-706

microRNA set: Cul4B-RING E3 ubiquitin ligase complex (GO:0031465)
